Gene list: bed nucleus of stria terminalis, lateral amygdaloid division
Species: Mus musculus
Database: Enrichr library Allen Brain Atlas
Set type: genes expressed above or below the brain average in a brain structure
Resource: http://www.brain-map.org/

Up-regulated or higher (301):
Abcb10, Abcc4, Abcg8, Abhd15, Acaa2, Acacb, Acadsb, Ace, Acss3, Acy3, Adcy5, Adgrg7, Agps, Aknad1, Alkbh1, Alpl, Amigo3, Ankrd29, Anxa10, Aoc3, Aqp1, Arfip1, Arhgap42, Armc2, Atox1,
Bcam, Bcl3, Bloc1s1, Bst1, C11ORF70, C11ORF96, C11ORF97, C12ORF66, C19ORF18, C1ORF115, C1ORF228, C1ORF85, C1ORF86, C20ORF96, C21ORF62, C7ORF55, Ca12, Ca14, Cab39l, Calml4, Casq1, Ccdc154, Ccdc39, Ccnd3, Ccr2,
Cd46, Cd63, Cd68, Cd9, Cep192, Cep55, Cep57, Cep63, Cep70, Cfap263, Cfap65, Cgn, Cldn1, Cldn2, Clic6, Cndp1, Cnot2, Ccr4, Col8a1, Col9a3, Coq4, Cox18, Cpa3, Cpne2, Crhr2,
Crnkl1, Csf3r, Ctnna1, Ctsc, Cxcr5, Cyp20a1, Cysltr1, Dbi, DEFB116, Dgka, Dlx4, Dlx6, Dmc1, Dnajb11, Dnajb13, Dnhd1, Dok7, Drd1, Drd2, Dsg2, Efna1, Efs, Eif2ak3, Elmo3, Emx2,
Epas1, Ephx1, Erbb3, F13a1, F5, Fads1, Fads2, Fam110c, Fam117a, Fam76b, Fan1, Fap, Fgf14, Fgf21, Fhad1, Flt3l, Fmo5, Folr1, Fxyd1, Fzd4, Gal3st1, Gemin4, Gen1, Ggh, Glb1l3,
Gm2a, Gna14, Gnat3, Gnpnat1, Gpr83, Gpr88, Guca2a, H1f8, Hadha, Hemk1, Heph, Higd1b, Hmox1, Htr2b, Il17re, Itgb2, Itgb5, Itpripl1, Jak1, Kcne2, Kcnj13, Kirrel1, Kl, Klf5, Klk9,
Kptn, Krt18, Lag3, Lamb2, Limd1, Lmo7, Loxl2, Loxl4, Lrp10, Lrrc10b, Lsm14b, Lsm6, Lss, Mapk1ip1l, Mbtd1, Mcat, Mertk, Mfrp, Mfsd8, MGC50722, Mgmt, Miga1, Mlana, Mmrn1, Mocos,
Msx1, Myo7a, Naaa, Ncr1, Nedd1, Nexn, Nid2, Nmu, Notch2, Npc2, Npy2r, Nras, Nxn, Odad3, Olfml1, Or11h6, Or51i1, OR7C2, Otof, Otos, Otx2, Pbxip1, Pcolce2, Pde10a, Pdia2,
Pdia3, Pdia4, Pgpep1l, Pif1, Pitx1, Plscr3, Pltp, Plxnb2, Pof1b, Pole4, Pon3, Prelp, Prkd3, Prlr, Prr15, Prr3, Prrx1, Psd2, Pus3, Pyroxd2, Qrich2, Rabgap1l, Rad9b, Rarb, Rasgrp2,
Rbm47, Rbpms2, Rdh5, Rgs2, Rgs9, Rhod, Ric8b, Rnase6, RNASET2, Ror1, Rps6ka2, Saxo4, Serpinh1, Sh3bp1, Sh3d19, Slc22a14, Slc24a5, Slc30a7, Slc31a1, Slc4a5, Slc5a3, Slc6a18, Slc7a10, Smo, Smpdl3a,
Snx22, Sostdc1, Sox13, Spg21, Spink8, Stag2, Stat4, Steap1, Rp2, Stra6, Stxbp4, Sulf1, Syne2, Tbc1d9, Tcn2, Thbs3, Tlr1, Tmc3, Tmc7, Tmem232, Tmem237, Tmem53, Tmem72, Tns3, Tomm70a,
Top3b, Tor3a, TP53BP2, Trpm3, Trpv4, Ttll8, Ttr, Tube1, Ube2d2a, Ube2e1, Ubl5, Usp51, Vasn, Vcam1, Wdr86, Wfdc2, Wrnip1, Zan, Zbbx, Zcchc4, Zfp326, Zfp474, Zfp830, Zfp92, Zswim5,
Zxdc

Down-regulated or lower (300):
Clcn7, Gch1, Stxbp1, Sftpc, Tnrc6a, Lgsn, Stmn3, Hao1, Tlcd3b, Meox2, PTPN20B, Eif2s2, Kcnip4, Serpina12, Suox, Rnf8, Samd10, Nfatc1, Pex13, Hgd, Bcl2l13, Septin10, Sfn, Kcnip1, Ccdc51,
Lrig1, Mab21l2, C1ORF174, Dcun1d4, Morf4l1, Dkk1, Abcf2, Vars1, Hcrtr1, Dnajc27, Ankrd33, Brf2, Gpr65, Dync1i1, Nr4a2, Jkamp, Hck, Tsn, Armcx3, Kdm2b, Zfp74, Sh2d3c, Hes3, Fut7, Fbxl12,
Sgo2a, Cspp1, Pdcl2, Fgg, Thap1, Tbc1d23, Ccdc28b, Or52b4, Adgre5, Itih3, Il15ra, Cldn12, Gadd45b, Lair1, Tm9sf4, Cxxc4, Slc25a12, Ppp1r3f, Tmem65, Slc27a4, Acrbp, Ppa1, Mgat5, Sox6, Tstd2,
Ppp3r2, Popdc2, Psmd1, Fabp12, Wdr81, Bex3, Cdkn2b, Tcf7l1, Atoh1, Zfp622, Adad2, L3mbtl1, Avil, Prkn, Tnfrsf21, Pik3cb, Invs, Tmem145, Cpsf2, Xpnpep2, Pip4p1, Ptf1a, Tubg2, Ermp1, Pcdha12,
Sema7a, Ccl17, Myc, Rgs19, CYP4F8, Pla2r1, Syt13, Tonsl, Tmem163, Rbbp5, Spata9, Sowahb, Decr1, Tspan17, Mkrn3, Csdc2, Lbx1, Cadps, Snap91, Ctif, Prune2, Prdm9, Sox15, Usp39, Uap1,
Slc61a1, Psma7, Tektl1, Irf7, Lonp2, Phactr4, Tmx3, Slc26a3, Slc20a1, Tmem89, Nudcd2, Wdhd1, Psmb10, Ngrn, Crlf2, Zyx, Flywch2, Echdc1, Ctf1, Uba3, Septin14, Atrx, Zfp628, Fzd1, Stip1,
Tinf2, Styxl1, Cdk2ap2, Nos2, Slc8a3, Dhrs7c, Gdpd3, Rnf208, Hoxb6, C11ORF53, Oxa1l, Pknox1, Pld5, Cox19, Pphln1, Mrpl19, Plp2, St18, Spopl, Orai1, Sfrp2, Pdcd2l, Golgb1, Dlx5, Pglyrp2,
Gtse1, Hspa13, Rnf166, Psmb1, Golph3l, B3gnt5, Kcnh2, Pip5kl1, Bicra, Smc5, Usp9x, Incenp, Serpinb12, Nup42, Frs3, S100a4, Arhgap12, Il27ra, Crbn, Lrig3, C20ORF196, Cabp4, Rab38, Ccdc88a, Scp2,
Cntn6, Cdk18, LOC102723899, Fzd8, Bend5, Grhl2, Ddx11, Pym1, Rnf144a, Adcyap1, C7ORF62, Mmp3, Ints4, Fam78b, Bank1, Smarcd2, Ube2v1, Smu1, Mul1, Klhl1, Nt5c1a, Sirt1, Hoxa10, Rph3a, Creb3l1,
Atp13a2, Mc3r, Mapk11, Arhgef10l, Mrgprd, Reps1, Ppp4c, Zfp750, Fhod3, Actr10, Pacc1, Tmem184b, Fcrla, Rit2, Pign, NAT6, Ppp4r1, Klf15, B4galnt2, Gnaz, Hivep1, Bend6, Hacd1, Atg5, Zcchc17,
Map4k2, Ppm1g, Krtcap3, Mfsd6, SIAH1, Cpne1, Pwwp3a, Nr2c2, Kctd9, Lnpep, Mga, Mark4, Plcb4, Whamm, Ube2e2, Casp9, Cdk15, Folr2, Aqp7, Srprb, Grid2ip, Rab13, Sema5b, Zfand2a, Ntm,
Utp3, Cbx3, Ncf4, Klhl25, Actr8, Acad9, Asl, Pfdn4, LOC102723903, Tnni3, Rab5c, Atpaf2, Fig4, Lingo4, Vsig2, Rad51ap1, Trim68, Chrna4, Cox7b, Lamtor3, Elmod2, Avl9, Fxyd4, ZNF358, Pcdhb12
